# Bone marrow_CT2_late erythroid

Organism: Homo sapiens
Source: Harmonizome dataset HuBMAP ASCT+B Annotations
Set type: cell type
Association: gene-cell type associations from curated genetic association studies
Measurement: association by various assays and literature curation

Genes (10):
- ADIPOR1 (adiponectin receptor 1)
- ALAS2 (5'-aminolevulinate synthase 2)
- BPGM (bisphosphoglycerate mutase)
- DCAF12 (DDB1 and CUL4 associated factor 12)
- HBA2 (hemoglobin subunit alpha 2)
- HBB (hemoglobin subunit beta)
- HBG1 (hemoglobin subunit gamma 1)
- KIT (KIT proto-oncogene, receptor tyrosine kinase)
- PTPRC (protein tyrosine phosphatase receptor type C)
- TFRC (transferrin receptor)

Link: http://purl.obolibrary.org/obo/CL_0000764
